Compound: METOPROLOL
Species: Homo sapiens
Database: Probes & Drugs

Targets (12):
- ADRA1A (adrenoceptor alpha 1A): biochemical pActivity 4.83
- ADRB1 (adrenoceptor beta 1): antagonist; biochemical pActivity 7.45; cellular pActivity 6.99; drug target
- ADRB2 (adrenoceptor beta 2): antagonist; biochemical pActivity 6.6; cellular pActivity 5.75
- ADRB3 (adrenoceptor beta 3): inhibitor; biochemical pActivity 6.3
- CYP2D6 (cytochrome P450 family 2 subfamily D member 6 (gene/pseudogene)): biochemical pActivity 4.62
- CYP2J2 (cytochrome P450 family 2 subfamily J member 2): biochemical pActivity 5.31
- HTR1A (5-hydroxytryptamine receptor 1A): biochemical pActivity 5.0
- NPSR1 (neuropeptide S receptor 1): biochemical pActivity 7.3
- NPY1R (neuropeptide Y receptor Y1): cellular pActivity 5.02
- NR3C1 (nuclear receptor subfamily 3 group C member 1): biochemical pActivity 4.83
- PDE4D (phosphodiesterase 4D): biochemical pActivity 5.36
- PMP22 (peripheral myelin protein 22): biochemical pActivity 4.92
